Organism: Homo sapiens
Source: Rat Genome Database disease ontology annotations
Evidence codes: IAGP association of genotype and phenotype

Genes annotated directly (1):
- HMBS (hydroxymethylbilane synthase): IAGP from ClinVar; IAGP from ClinVar PMID:12406973; IAGP from ClinVar PMID:16199547

Disease: Acute Intermittent Porphyria, Nonerythroid Variant
Identifier: DOID:9002558
Parent terms: is a acute intermittent porphyria
